histone H3K36 methyltransferase activity
Danio rerio, ZFIN single-gene phenotypes, by affected structure or process

Catalysis of the reaction: S-adenosyl-L-methionine + histone H3 L-lysine (position 36) = S-adenosyl-L-homocysteine + histone H3 N6-methyl-L-lysine (position 36). This reaction is the addition of a methyl group to the lysine residue at position 36 of the histone H3 protein.

Identifier: GO:0046975
Synonyms: histone H3K36 methylase activity; histone lysine N-methyltransferase activity (H3-K36 specific); histone methylase activity (H3-K36 specific); histone methyltransferase activity (H3-K36 specific); histone-H3K36 methyltransferase activity
Parent terms: is a protein-lysine N-methyltransferase activity; is a histone H3 methyltransferase activity
Child terms with annotated genes: histone H3K36 dimethyltransferase activity (1)
Aspect: molecular function

Genes whose perturbation gives this phenotype (1):
- setd2 (SET domain containing 2, histone lysine methyltransferase): (decreased occurrence) setd2<rj33/rj33> ZDB-PUB-201023-8; (decreased occurrence) setd2<rj35/rj35> ZDB-PUB-201023-8

Further genes annotated to more specific terms (1):
nsd2
